NR3C1 (nuclear receptor subfamily 3 group C member 1) (part 1 of 5)
Homo sapiens, TFLink, small- and large-scale evidence

Targets (16304):
A1BG, A1CF, A2M, A2ML1, A4GALT, AAAS, AACS, AADAC, AADACL2, AADACL4, AADAT, AAGAB, AAK1, AAMDC, AAMP, AANAT, AAR2, AARS1, AARS2, AARSD1, AASDH, AASDHPPT, AASS, AATF, ABAT,
ABCA1, ABCA10, ABCA12, ABCA13, ABCA2, ABCA3, ABCA4, ABCA5, ABCA6, ABCA7, ABCA8, ABCA9, ABCB1, ABCB10, ABCB4, ABCB5, ABCB6, ABCB7, ABCB8, ABCB9, ABCC1, ABCC10, ABCC11, ABCC12, ABCC2,
ABCC3, ABCC4, ABCC5, ABCC8, ABCC9, ABCD1, ABCD2, ABCD3, ABCD4, ABCE1, ABCF1, ABCF2, ABCF3, ABCG1, ABCG2, ABCG5, ABHD1, ABHD10, ABHD11, ABHD12, ABHD12B, ABHD13, ABHD14A, ABHD14A-ACY1, ABHD14B,
ABHD15, ABHD16A, ABHD17A, ABHD17B, ABHD17C, ABHD18, ABHD2, ABHD3, ABHD4, ABHD5, ABHD6, ABHD8, ABI1, ABI2, ABI3BP, ABITRAM, ABL1, ABL2, ABLIM1, ABLIM2, ABLIM3, ABR, ABRA, ABRACL, ABRAXAS1,
ABRAXAS2, ABT1, ABTB1, ABTB2, ABTB3, ACAA1, ACAA2, ACACA, ACACB, ACAD10, ACAD11, ACAD8, ACAD9, ACADL, ACADM, ACADS, ACADSB, ACADVL, ACAN, ACAP1, ACAP2, ACAP3, ACAT1, ACAT2, ACBD3,
ACBD4, ACBD5, ACBD6, ACBD7, ACCS, ACD, ACE, ACER1, ACER2, ACER3, ACHE, ACIN1, ACKR1, ACKR2, ACKR3, ACKR4, ACLY, ACMSD, ACO1, ACO2, ACOD1, ACOT11, ACOT12, ACOT13, ACOT2,
ACOT4, ACOT6, ACOT7, ACOT8, ACOT9, ACOX1, ACOX2, ACOX3, ACOXL, ACP1, ACP2, ACP3, ACP5, ACP6, ACP7, ACRBP, ACSF2, ACSF3, ACSL1, ACSL3, ACSL4, ACSL5, ACSL6, ACSM1, ACSM3,
ACSM4, ACSS1, ACSS2, ACSS3, ACTA2, ACTB, ACTBL2, ACTG1, ACTG2, ACTL6A, ACTL6B, ACTL8, ACTMAP, ACTN1, ACTN2, ACTN3, ACTN4, ACTR10, ACTR1A, ACTR1B, ACTR2, ACTR3, ACTR3B, ACTR3C, ACTR5,
ACTR6, ACTR8, ACTRT3, ACVR1, ACVR1B, ACVR1C, ACVR2A, ACVR2B, ACVRL1, ACY1, ACY3, ACYP1, ACYP2, ADA, ADA2, ADAM10, ADAM11, ADAM12, ADAM15, ADAM17, ADAM19, ADAM2, ADAM20, ADAM22, ADAM23,
ADAM28, ADAM29, ADAM32, ADAM33, ADAM7, ADAM8, ADAM9, ADAMDEC1, ADAMTS1, ADAMTS10, ADAMTS12, ADAMTS14, ADAMTS15, ADAMTS16, ADAMTS17, ADAMTS18, ADAMTS19, ADAMTS2, ADAMTS20, ADAMTS3, ADAMTS5, ADAMTS6, ADAMTS7, ADAMTS8, ADAMTS9,
ADAMTSL1, ADAMTSL2, ADAMTSL3, ADAMTSL4, ADAMTSL5, ADAP1, ADAP2, ADAR, ADARB1, ADARB2, ADAT1, ADAT2, ADAT3, ADCK1, ADCK2, ADCK5, ADCY1, ADCY10, ADCY3, ADCY5, ADCY6, ADCY7, ADCY8, ADCY9, ADD1,
ADD2, ADD3, ADGRA1, ADGRA2, ADGRA3, ADGRB1, ADGRB2, ADGRB3, ADGRD1, ADGRE2, ADGRE3, ADGRE5, ADGRF1, ADGRF2P, ADGRF3, ADGRF4, ADGRF5, ADGRG1, ADGRG2, ADGRG3, ADGRG4, ADGRG6, ADGRG7, ADGRL1, ADGRL2,
ADGRL3, ADGRL4, ADGRV1, ADH4, ADH5, ADH7, ADHFE1, ADI1, ADIG, ADIPOQ, ADIPOR1, ADIPOR2, ADIRF, ADISSP, ADK, ADM, ADM2, ADNP, ADNP2, ADO, ADORA1, ADORA2A, ADORA2B, ADORA3, ADPGK,
ADPRH, ADPRHL1, ADPRM, ADPRS, ADRA1A, ADRA1B, ADRA1D, ADRA2A, ADRA2B, ADRA2C, ADRB1, ADRB2, ADRB3, ADRM1, ADSL, ADSS1, ADSS2, ADTRP, AEBP1, AEBP2, AEN, AFAP1, AFAP1L1, AFAP1L2, AFDN,
AFF1, AFF3, AFF4, AFG1L, AFG2A, AFG2B, AFG3L2, AFMID, AFP, AFTPH, AGA, AGAP1, AGAP2, AGAP3, AGBL2, AGBL3, AGBL5, AGFG1, AGFG2, AGGF1, AGK, AGL, AGMAT, AGMO, AGO1,
AGO2, AGO3, AGO4, AGPAT1, AGPAT2, AGPAT3, AGPAT4, AGPAT5, AGPS, AGR2, AGR3, AGRN, AGRP, AGT, AGTPBP1, AGTR1, AGTRAP, AGXT, AGXT2, AHCTF1, AHCY, AHCYL1, AHCYL2, AHDC1, AHI1,
AHNAK, AHNAK2, AHR, AHRR, AHSA1, AHSA2P, AHSG, AHSP, AICDA, AIDA, AIF1L, AIFM1, AIFM2, AIFM3, AIG1, AIM2, AIMP1, AIMP2, AIP, AIPL1, AIRIM, AJAP1, AJM1, AJUBA, AK1,
AK2, AK3, AK4, AK5, AK6, AK7, AK8, AK9, AKAP1, AKAP10, AKAP11, AKAP12, AKAP13, AKAP14, AKAP17A, AKAP19, AKAP3, AKAP4, AKAP5, AKAP6, AKAP7, AKAP8, AKAP8L, AKAP9, AKIP1,
AKIRIN1, AKIRIN2, AKNA, AKNAD1, AKR1A1, AKR1B1, AKR1B10, AKR1B15, AKR1C1, AKR1C2, AKR1C3, AKR1C4, AKR1D1, AKR1E2, AKR7A2, AKT1, AKT1S1, AKT2, AKT3, AKTIP, ALAD, ALAS1, ALB, ALCAM, ALDH16A1,
ALDH18A1, ALDH1A1, ALDH1A2, ALDH1A3, ALDH1B1, ALDH1L1, ALDH1L2, ALDH2, ALDH3A1, ALDH3A2, ALDH3B1, ALDH3B2, ALDH4A1, ALDH5A1, ALDH6A1, ALDH7A1, ALDH9A1, ALDOA, ALDOC, ALG1, ALG10, ALG10B, ALG11, ALG12, ALG13,
ALG14, ALG1L1P, ALG1L2, ALG2, ALG3, ALG5, ALG6, ALG8, ALG9, ALK, ALKAL1, ALKAL2, ALKBH1, ALKBH2, ALKBH3, ALKBH4, ALKBH5, ALKBH6, ALKBH7, ALKBH8, ALLC, ALMS1, ALOX12B, ALOX15, ALOX15B,
ALOX5, ALOX5AP, ALOXE3, ALPK1, ALPK2, ALPK3, ALPL, ALPP, ALS2, ALS2CL, ALX1, ALX4, ALYREF, AMACR, AMBRA1, AMD1, AMDHD1, AMDHD2, AMER1, AMER2, AMER3, AMFR, AMH, AMIGO1, AMIGO2,
AMIGO3, AMMECR1, AMMECR1L, AMN, AMN1, AMOT, AMOTL1, AMOTL2, AMPD2, AMPD3, AMPH, AMT, AMTN, AMY2B, AMZ1, AMZ2, ANAPC1, ANAPC10, ANAPC11, ANAPC13, ANAPC15, ANAPC16, ANAPC2, ANAPC4, ANAPC5,
ANAPC7, ANG, ANGEL1, ANGEL2, ANGPT1, ANGPTL1, ANGPTL2, ANGPTL3, ANGPTL4, ANGPTL6, ANK1, ANK2, ANK3, ANKAR, ANKDD1A, ANKDD1B, ANKEF1, ANKFN1, ANKFY1, ANKH, ANKHD1, ANKHD1-EIF4EBP3, ANKIB1, ANKK1, ANKLE2,
ANKMY1, ANKMY2, ANKRA2, ANKRD1, ANKRD10, ANKRD11, ANKRD12, ANKRD13A, ANKRD13B, ANKRD13C, ANKRD13C-DT, ANKRD13D, ANKRD16, ANKRD17, ANKRD18A, ANKRD18B, ANKRD2, ANKRD20A4P, ANKRD22, ANKRD23, ANKRD24, ANKRD26, ANKRD27, ANKRD28, ANKRD29,
ANKRD30A, ANKRD31, ANKRD33, ANKRD33B, ANKRD34A, ANKRD34B, ANKRD35, ANKRD36, ANKRD36B, ANKRD36C, ANKRD37, ANKRD39, ANKRD40, ANKRD40CL, ANKRD42, ANKRD44, ANKRD45, ANKRD46, ANKRD49, ANKRD50, ANKRD52, ANKRD53, ANKRD54, ANKRD6, ANKRD62,
ANKRD63, ANKRD65, ANKRD66, ANKRD7, ANKS1A, ANKS1B, ANKS3, ANKS4B, ANKS6, ANKUB1, ANKZF1, ANLN, ANO1, ANO10, ANO2, ANO3, ANO4, ANO5, ANO6, ANO7, ANO8, ANO9, ANP32A, ANP32B, ANP32E,
ANPEP, ANTKMT, ANTXR1, ANTXR2, ANTXRL, ANXA1, ANXA11, ANXA13, ANXA2, ANXA2R, ANXA3, ANXA4, ANXA5, ANXA6, ANXA7, ANXA8, ANXA8L1, ANXA9, AOAH, AOC1, AOC2, AOC3, AOPEP, AOX1, AP1AR,
AP1B1, AP1G1, AP1G2, AP1M1, AP1M2, AP1S1, AP1S2, AP1S3, AP2A1, AP2A2, AP2B1, AP2M1, AP2S1, AP3B1, AP3B2, AP3D1, AP3M1, AP3M2, AP3S1, AP3S2, AP4B1, AP4E1, AP4M1, AP4S1, AP5B1,
AP5M1, AP5S1, AP5Z1, APAF1, APBA1, APBA2, APBA3, APBB1, APBB1IP, APBB2, APBB3, APC, APC2, APCDD1, APCDD1L, APEH, APELA, APEX1, APEX2, APH1A, APH1B, API5, APIP, APLF, APLN,
APLP1, APLP2, APMAP, APOA1, APOA5, APOBEC2, APOBEC3A, APOBEC3B, APOBEC3C, APOBEC3D, APOBEC3F, APOBEC3G, APOBEC3H, APOBEC4, APOBR, APOC2, APOC3, APOD, APOE, APOF, APOH, APOL1, APOL2, APOL3, APOL6,
APOLD1, APOM, APOO, APOOL, APP, APPBP2, APPL1, APPL2, APRT, APTX, AQP1, AQP10, AQP11, AQP3, AQP4, AQP5, AQP6, AQP7, AQP8, AQP9, AQR, AR, ARAF, ARAP1, ARAP2,
ARAP3, ARB2A, ARC, ARCN1, AREG, AREL1, ARF1, ARF3, ARF4, ARF5, ARF6, ARFGAP1, ARFGAP2, ARFGAP3, ARFGEF1, ARFGEF2, ARFGEF3, ARFIP1, ARFIP2, ARFRP1, ARG1, ARG2, ARGLU1, ARHGAP1, ARHGAP10,
ARHGAP11A, ARHGAP11B, ARHGAP12, ARHGAP15, ARHGAP17, ARHGAP18, ARHGAP19, ARHGAP20, ARHGAP21, ARHGAP22, ARHGAP23, ARHGAP24, ARHGAP25, ARHGAP26, ARHGAP27, ARHGAP28, ARHGAP29, ARHGAP30, ARHGAP31, ARHGAP32, ARHGAP33, ARHGAP35, ARHGAP39, ARHGAP4, ARHGAP40,
ARHGAP42, ARHGAP44, ARHGAP45, ARHGAP5, ARHGAP6, ARHGAP8, ARHGAP9, ARHGDIA, ARHGDIB, ARHGEF1, ARHGEF10, ARHGEF10L, ARHGEF11, ARHGEF12, ARHGEF16, ARHGEF17, ARHGEF18, ARHGEF19, ARHGEF2, ARHGEF25, ARHGEF26, ARHGEF28, ARHGEF3, ARHGEF37, ARHGEF38,
ARHGEF39, ARHGEF4, ARHGEF40, ARHGEF6, ARHGEF7, ARHGEF9, ARID1A, ARID1B, ARID2, ARID3A, ARID3B, ARID3C, ARID4A, ARID4B, ARID5A, ARID5B, ARIH1, ARIH2, ARIH2OS, ARK2C, ARK2N, ARL1, ARL10, ARL11, ARL13B,
ARL14, ARL14EP, ARL14EPL, ARL15, ARL16, ARL2, ARL2-SNX15, ARL2BP, ARL3, ARL4A, ARL4C, ARL4D, ARL5A, ARL5B, ARL5C, ARL6, ARL6IP1, ARL6IP4, ARL6IP5, ARL6IP6, ARL8A, ARL8B, ARMC1, ARMC10, ARMC12,
ARMC2, ARMC3, ARMC5, ARMC6, ARMC7, ARMC8, ARMC9, ARMCX2, ARMCX3, ARMCX4, ARMCX5, ARMCX6, ARMH1, ARMH2, ARMH3, ARMH4, ARNT, ARNT2, ARPC1A, ARPC1B, ARPC2, ARPC3, ARPC4, ARPC4-TTLL3, ARPC5,
ARPC5L, ARPIN, ARPIN-AP3S2, ARPP19, ARPP21, ARRB1, ARRB2, ARRDC1, ARRDC2, ARRDC3, ARRDC4, ARSA, ARSB, ARSD, ARSF, ARSG, ARSI, ARSJ, ARSK, ARSL, ART1, ART3, ART4, ART5, ARTN,
ARV1, ARVCF, AS3MT, ASAH1, ASAH2B, ASAP1, ASAP2, ASAP3, ASB1, ASB10, ASB13, ASB14, ASB15, ASB16, ASB18, ASB2, ASB3, ASB4, ASB5, ASB6, ASB7, ASB8, ASB9, ASCC1, ASCC2,
ASCC3, ASCL4, ASCL5, ASDURF, ASF1A, ASF1B, ASGR1, ASGR2, ASH1L, ASH2L, ASIC1, ASIC2, ASIC3, ASIC4, ASL, ASMTL, ASNS, ASNSD1, ASPA, ASPG, ASPH, ASPHD1, ASPHD2, ASPM, ASPN,
ASPNAT, ASPSCR1, ASRGL1, ASS1, ASTE1, ASTL, ASTN1, ASTN2, ASXL1, ASXL2, ASZ1, ATAD1, ATAD2, ATAD2B, ATAD3A, ATAD3B, ATAD3C, ATAD5, ATAT1, ATCAY, ATE1, ATF1, ATF2, ATF3, ATF4,
ATF5, ATF6, ATF6B, ATF7, ATF7-NPFF, ATF7IP, ATF7IP2, ATG10, ATG101, ATG12, ATG13, ATG14, ATG16L1, ATG16L2, ATG2A, ATG2B, ATG3, ATG4A, ATG4B, ATG4C, ATG4D, ATG5, ATG7, ATG9A, ATG9B,
ATIC, ATL1, ATL2, ATL3, ATM, ATMIN, ATN1, ATOH1, ATOH8, ATOSA, ATOSB, ATOX1, ATP10A, ATP10B, ATP10D, ATP11A, ATP11B, ATP11C, ATP12A, ATP13A1, ATP13A2, ATP13A3, ATP13A4, ATP13A5, ATP1A1,
ATP1A2, ATP1A3, ATP1A4, ATP1B1, ATP1B2, ATP1B3, ATP23, ATP2A1, ATP2A2, ATP2A3, ATP2B1, ATP2B2, ATP2B4, ATP2C1, ATP2C2, ATP4A, ATP5F1A, ATP5F1B, ATP5F1C, ATP5F1D, ATP5F1E, ATP5IF1, ATP5MC1, ATP5MC2, ATP5MC3,
ATP5ME, ATP5MF, ATP5MF-PTCD1, ATP5MG, ATP5MJ, ATP5MK, ATP5PB, ATP5PD, ATP5PF, ATP5PO, ATP6AP1, ATP6AP1L, ATP6AP2, ATP6V0A1, ATP6V0A2, ATP6V0A4, ATP6V0B, ATP6V0C, ATP6V0D1, ATP6V0D2, ATP6V0E1, ATP6V0E2, ATP6V1A, ATP6V1B1, ATP6V1B2,
ATP6V1C1, ATP6V1C2, ATP6V1D, ATP6V1E1, ATP6V1E2, ATP6V1F, ATP6V1G1, ATP6V1G2, ATP6V1G2-DDX39B, ATP6V1H, ATP7A, ATP7B, ATP8A1, ATP8A2, ATP8B1, ATP8B2, ATP8B3, ATP8B4, ATP9A, ATP9B, ATPAF1, ATPAF2, ATPSCKMT, ATR, ATRAID,
ATRIP, ATRN, ATRNL1, ATRX, ATXN1, ATXN10, ATXN1L, ATXN2, ATXN2L, ATXN3, ATXN7, ATXN7L1, ATXN7L2, ATXN7L3, ATXN7L3B, AUH, AUNIP, AUP1, AURKA, AURKAIP1, AURKB, AURKC, AUTS2, AVEN, AVIL,
AVL9, AVP, AVPI1, AVPR1A, AVPR2, AWAT2, AXDND1, AXIN1, AXIN2, AXL, AZGP1, AZI2, AZIN1, AZIN2, B2M, B3GALNT1, B3GALNT2, B3GALT4, B3GALT6, B3GAT1, B3GAT3, B3GLCT, B3GNT2, B3GNT3, B3GNT4,
B3GNT5, B3GNT8, B3GNT9, B4GALNT1, B4GALNT2, B4GALNT3, B4GALNT4, B4GALT1, B4GALT2, B4GALT3, B4GALT4, B4GALT5, B4GALT6, B4GALT7, B4GAT1, B9D1, B9D2, BAALC, BABAM1, BABAM2, BACE1, BACE2, BACH1, BACH2, BAD,
BAG1, BAG2, BAG3, BAG4, BAG5, BAG6, BAHCC1, BAHD1, BAIAP2, BAIAP2L1, BAIAP2L2, BAIAP3, BAK1, BAMBI, BANF1, BANK1, BANP, BAP1, BAP18, BARD1, BARHL1, BARX1, BARX2, BASP1, BATF,
BATF2, BATF3, BAX, BAZ1A, BAZ1B, BAZ2A, BAZ2B, BBC3, BBIP1, BBLN, BBOF1, BBOX1, BBS1, BBS10, BBS12, BBS2, BBS4, BBS5, BBS7, BBS9, BBX, BCAM, BCAN, BCAP29, BCAP31,
BCAR1, BCAR3, BCAS1, BCAS2, BCAS3, BCAS4, BCAT1, BCAT2, BCCIP, BCDIN3D, BCHE, BCKDHA, BCKDHB, BCKDK, BCL10, BCL11A, BCL11B, BCL2, BCL2A1, BCL2L1, BCL2L11, BCL2L12, BCL2L13, BCL2L14, BCL2L15,
BCL2L2, BCL3, BCL6, BCL6B, BCL7A, BCL7B, BCL7C, BCL9, BCL9L, BCLAF1, BCLAF3, BCO1, BCO2, BCOR, BCORL1, BCR, BCS1L, BDH1, BDH2, BDKRB1, BDKRB2, BDNF, BDP1, BEAN1, BECN1,
BEGAIN, BEND3, BEND5, BEND6, BEND7, BEST1, BEST2, BEST3, BET1, BET1L, BEX1, BEX3, BEX4, BFAR, BFSP1, BFSP2, BGLAP, BGN, BHLHA15, BHLHA9, BHLHE22, BHLHE40, BHLHE41, BHMT2, BICC1,
BICD1, BICD2, BICDL1, BICDL2, BICRA, BICRAL, BID, BIN1, BIN2, BIN3, BIRC2, BIRC3, BIRC5, BIRC6, BIRC7, BIVM, BIVM-ERCC5, BKGD, BLACE, BLCAP, BLID, BLK, BLM, BLMH, BLNK,
BLOC1S1, BLOC1S2, BLOC1S3, BLOC1S4, BLOC1S5, BLOC1S5-TXNDC5, BLOC1S6, BLTP1, BLTP2, BLTP3A, BLTP3B, BLVRA, BLVRB, BLZF1, BMAL1, BMAL2, BMERB1, BMF, BMI1, BMP1, BMP2, BMP2K, BMP4, BMP5, BMP6,
BMP7, BMP8A, BMP8B, BMPER, BMPR1A, BMPR1B, BMPR2, BMS1, BNC1, BNC2, BNIP1, BNIP2, BNIP3, BNIP3L, BNIP5, BNIPL, BOC, BOD1, BOD1L1, BOK, BOLA1, BOLA3, BOP1, BORA, BORCS5,
BORCS7, BORCS7-ASMT, BORCS8, BPGM, BPHL, BPI, BPIFB1, BPIFB2, BPIFB4, BPIFB6, BPIFC, BPNT1, BPNT2, BPTF, BRAF, BRAP, BRAT1, BRCA1, BRCA2, BRCC3, BRD1, BRD10, BRD2, BRD3, BRD3OS,
BRD4, BRD7, BRD8, BRD9, BRDT, BRF1, BRF2, BRI3, BRI3BP, BRICD5, BRINP2, BRINP3, BRIP1, BRIX1, BRK1, BRME1, BRMS1, BRMS1L, BROX, BRPF1, BRPF3, BRS3, BRSK1, BRSK2, BRWD1,
BRWD3, BSCL2, BSDC1, BSG, BSN, BSND, BST1, BST2, BSX, BTAF1, BTBD1, BTBD10, BTBD16, BTBD18, BTBD19, BTBD2, BTBD3, BTBD6, BTBD7, BTBD8, BTBD9, BTC, BTD, BTF3, BTF3L4,
BTG1, BTG2, BTG3, BTG4, BTK, BTLA, BTN2A1, BTN2A2, BTN3A1, BTN3A2, BTN3A3, BTNL8, BTNL9, BTRC, BUB1, BUB1B, BUB3, BUD13, BUD23, BUD31, BYSL, BZW1, BZW2, C10orf105, C10orf143,
C10orf53, C10orf55, C10orf67, C10orf90, C11orf16, C11orf21, C11orf24, C11orf52, C11orf65, C11orf68, C11orf71, C11orf86, C11orf91, C11orf96, C11orf98, C12orf42, C12orf43, C12orf56, C12orf57, C12orf60, C12orf76, C13orf46, C14orf119, C14orf132, C14orf180,
C14orf39, C14orf93, C15orf40, C15orf61, C15orf62, C16orf46, C16orf54, C16orf86, C16orf95, C17orf100, C17orf107, C17orf113, C17orf58, C17orf67, C17orf75, C17orf78, C18orf21, C18orf32, C18orf54, C19orf12, C19orf25, C19orf33, C19orf38, C19orf44, C19orf47,
C19orf48P, C19orf53, C19orf73, C19orf81, C1D, C1GALT1, C1GALT1C1, C1GALT1C1L, C1orf105, C1orf116, C1orf122, C1orf141, C1orf159, C1orf162, C1orf167, C1orf174, C1orf198, C1orf21, C1orf210, C1orf216, C1orf226, C1orf232, C1orf35, C1orf50, C1orf52,
C1orf53, C1orf56, C1orf74, C1QA, C1QB, C1QBP, C1QC, C1QL1, C1QL2, C1QL4, C1QTNF1, C1QTNF12, C1QTNF2, C1QTNF3, C1QTNF5, C1QTNF6, C1QTNF7, C1QTNF8, C1QTNF9, C1QTNF9B, C1R, C1RL, C1S, C2, C20orf141,
C20orf144, C20orf203, C20orf204, C20orf96, C21orf58, C21orf91, C22orf23, C22orf39, C22orf46P, C2CD2, C2CD2L, C2CD3, C2CD4A, C2CD4B, C2CD4D, C2CD5, C2orf15, C2orf42, C2orf68, C2orf69, C2orf72, C2orf76, C2orf81, C2orf92, C3,
C3AR1, C3orf18, C3orf36, C3orf38, C3orf49, C3orf52, C3orf62, C3orf70, C3orf80, C3orf85, C3orf86P, C4BPB, C4orf17, C4orf33, C4orf36, C4orf46, C4orf51, C4orf54, C5, C5AR1, C5AR2, C5orf15, C5orf22, C5orf24, C5orf34,
C5orf46, C5orf47, C5orf52, C5orf58, C5orf63, C5orf67, C6, C6orf120, C6orf132, C6orf136, C6orf141, C6orf15, C6orf47, C6orf52, C6orf58, C6orf62, C6orf89, C7, C7orf25, C7orf57, C8G, C8orf33, C8orf34, C8orf44, C8orf48,
C8orf58, C8orf74, C8orf76, C8orf82, C8orf88, C9, C9orf152, C9orf153, C9orf40, C9orf43, C9orf50, C9orf72, C9orf78, C9orf85, CA1, CA11, CA12, CA13, CA14, CA2, CA4, CA5B, CA8, CA9, CAAP1,
CAB39, CAB39L, CABCOCO1, CABIN1, CABLES1, CABLES2, CABP1, CABP5, CABYR, CACFD1, CACHD1, CACNA1A, CACNA1C, CACNA1D, CACNA1E, CACNA1F, CACNA1G, CACNA1H, CACNA1S, CACNA2D1, CACNA2D3, CACNA2D4, CACNB1, CACNB2, CACNB3,
CACNB4, CACNG1, CACNG2, CACNG3, CACNG6, CACNG7, CACTIN, CACUL1, CACYBP, CAD, CADM1, CADM2, CADM3, CADM4, CADPS, CADPS2, CAGE1, CALB1, CALB2, CALCB, CALCOCO1, CALCOCO2, CALCR, CALCRL, CALD1,
CALHM2, CALHM3, CALHM4, CALHM5, CALHM6, CALM1, CALM2, CALM3, CALML4, CALML5, CALML6, CALN1, CALR, CALR3, CALU, CALY, CAMK1, CAMK1D, CAMK1G, CAMK2A, CAMK2B, CAMK2D, CAMK2G, CAMK2N1, CAMK2N2,
CAMK4, CAMKK1, CAMKK2, CAMKMT, CAMKV, CAMLG, CAMP, CAMSAP1, CAMSAP2, CAMSAP3, CAMTA1, CAMTA2, CAND1, CAND2, CANT1, CANX, CAP1, CAP2, CAPG, CAPN1, CAPN10, CAPN11, CAPN12, CAPN13, CAPN14,
CAPN15, CAPN2, CAPN3, CAPN5, CAPN7, CAPN8, CAPN9, CAPNS1, CAPRIN1, CAPRIN2, CAPS, CAPS2, CAPSL, CAPZA1, CAPZA2, CAPZB, CARD10, CARD14, CARD16, CARD19, CARD6, CARD8, CARD9, CARF, CARHSP1,
CARINH, CARM1, CARMIL1, CARMIL2, CARMIL3, CARNMT1, CARNS1, CARS1, CARS2, CASC3, CASD1, CASK, CASKIN2, CASP1, CASP12, CASP14, CASP2, CASP3, CASP4, CASP5, CASP6, CASP7, CASP8, CASP9, CASQ1,
CASQ2, CASS4, CAST, CASTOR1, CASTOR2, CASTOR3P, CASZ1, CAT, CATIP, CATSPER1, CATSPER3, CATSPERB, CATSPERD, CATSPERE, CATSPERG, CATSPERQ, CAV1, CAV2, CAVIN1, CAVIN2, CAVIN3, CAVIN4, CBARP, CBFA2T2, CBFA2T3,
CBFB, CBL, CBLB, CBLC, CBLIF, CBLL1, CBLN1, CBLN2, CBLN3, CBR1, CBR3, CBR4, CBX1, CBX2, CBX3, CBX4, CBX5, CBX6, CBX7, CBX8, CBY1, CBY3, CC2D1A, CC2D1B, CC2D2A,
CC2D2B, CCAR1, CCAR2, CCBE1, CCDC102A, CCDC102B, CCDC106, CCDC107, CCDC110, CCDC112, CCDC116, CCDC117, CCDC12, CCDC120, CCDC121, CCDC122, CCDC124, CCDC125, CCDC126, CCDC127, CCDC13, CCDC134, CCDC136, CCDC137, CCDC138,
CCDC14, CCDC141, CCDC142, CCDC146, CCDC148, CCDC149, CCDC15, CCDC150, CCDC152, CCDC157, CCDC158, CCDC159, CCDC160, CCDC163, CCDC166, CCDC167, CCDC169, CCDC17, CCDC170, CCDC171, CCDC174, CCDC175, CCDC178, CCDC179, CCDC18,
CCDC180, CCDC181, CCDC183, CCDC184, CCDC185, CCDC186, CCDC187, CCDC190, CCDC191, CCDC192, CCDC194, CCDC196, CCDC197, CCDC198, CCDC22, CCDC24, CCDC25, CCDC27, CCDC28A, CCDC28A-AS1, CCDC28B, CCDC3, CCDC30, CCDC32, CCDC33,
CCDC34, CCDC38, CCDC39, CCDC40, CCDC42, CCDC43, CCDC47, CCDC50, CCDC51, CCDC54, CCDC57, CCDC59, CCDC6, CCDC61, CCDC62, CCDC63, CCDC66, CCDC68, CCDC69, CCDC7, CCDC71, CCDC71L, CCDC74A, CCDC74B, CCDC77,
CCDC78, CCDC8, CCDC80, CCDC81, CCDC82, CCDC83, CCDC85A, CCDC85B, CCDC85C, CCDC86, CCDC87, CCDC88A, CCDC88B, CCDC88C, CCDC89, CCDC9, CCDC90B, CCDC91, CCDC92, CCDC93, CCDC97, CCDC9B, CCHCR1, CCKAR, CCKBR,
CCL11, CCL13, CCL14, CCL16, CCL17, CCL18, CCL2, CCL20, CCL22, CCL23, CCL26, CCL27, CCL28, CCL3, CCL3L1, CCL4, CCL4L1, CCL5, CCL7, CCM2, CCM2L, CCN1, CCN2, CCN3, CCN4,
CCN5, CCN6, CCNA1, CCNA2, CCNB1, CCNB1IP1, CCNB2, CCNB3, CCNC, CCND1, CCND2, CCND3, CCNDBP1, CCNE1, CCNE2, CCNF, CCNG1, CCNG2, CCNH, CCNI, CCNI2, CCNJ, CCNJL, CCNK, CCNL1,
CCNL2, CCNO, CCNP, CCNQ, CCNT1, CCNT2, CCNY, CCNYL1, CCP110, CCPG1, CCR1, CCR10, CCR2, CCR3, CCR5, CCR6, CCR7, CCR9, CCRL2, CCS, CCSAP, CCSER1, CCSER2, CCT2, CCT3,
CCT4, CCT5, CCT6A, CCT6B, CCT7, CCT8, CCZ1B, CD101, CD109, CD14, CD151, CD160, CD163L1, CD164, CD177, CD180, CD19, CD1C, CD1D, CD200, CD200R1, CD209, CD22, CD226, CD24,
CD247, CD248, CD27, CD274, CD276, CD28, CD2AP, CD2BP2, CD300A, CD300H, CD300LD, CD300LG, CD302, CD320, CD33, CD34, CD36, CD37, CD38, CD3E, CD4, CD40, CD44, CD46, CD47,
CD48, CD5, CD53, CD55, CD58, CD59, CD6, CD63, CD68, CD69, CD7, CD70, CD72, CD79A, CD79B, CD80, CD81, CD82, CD83, CD86, CD8A, CD9, CD93, CD96, CD99,
CD99L2, CDA, CDADC1, CDAN1, CDC123, CDC14A, CDC14B, CDC16, CDC20, CDC20B, CDC23, CDC25A, CDC25B, CDC25C, CDC26, CDC27, CDC34, CDC37, CDC37L1, CDC40, CDC42, CDC42BPA, CDC42BPB, CDC42BPG, CDC42EP1,
CDC42EP2, CDC42EP3, CDC42EP4, CDC42EP5, CDC42SE1, CDC42SE2, CDC45, CDC50A, CDC5L, CDC6, CDC7, CDC73, CDCA2, CDCA3, CDCA4, CDCA5, CDCA7, CDCA7L, CDCA8, CDCP1, CDCP2, CDH1, CDH10, CDH11, CDH12,
CDH16, CDH18, CDH2, CDH20, CDH22, CDH23, CDH24, CDH26, CDH3, CDH4, CDH5, CDH6, CDH7, CDH8, CDHR3, CDHR4, CDIN1, CDIP1, CDIPT, CDK1, CDK10, CDK11A, CDK11B, CDK12, CDK13,
CDK14, CDK15, CDK16, CDK17, CDK18, CDK19, CDK2, CDK20, CDK2AP1, CDK2AP2, CDK3, CDK4, CDK5, CDK5R1, CDK5RAP1, CDK5RAP2, CDK5RAP3, CDK6, CDK7, CDK8, CDK9, CDKAL1, CDKL1, CDKL2, CDKL3,
CDKL4, CDKL5, CDKN1A, CDKN1B, CDKN1C, CDKN2A, CDKN2AIP, CDKN2B, CDKN2C, CDKN2D, CDKN3, CDNF, CDO1, CDON, CDPF1, CDR2, CDR2L, CDRT4, CDS1, CDS2, CDT1, CDV3, CDYL, CDYL2, CEACAM1,
CEACAM19, CEACAM21, CEACAM3, CEACAM5, CEACAM6, CEACAM7, CEACAM8, CEBPA, CEBPB, CEBPD, CEBPE, CEBPG, CEBPZ, CEBPZOS, CECR2, CEL, CELF1, CELF2, CELF3, CELF4, CELF5, CELF6, CELSR1, CELSR2, CELSR3,
CEMIP, CEMIP2, CEMP1, CENATAC, CEND1, CENPA, CENPB, CENPBD1P, CENPC, CENPE, CENPF, CENPH, CENPI, CENPK, CENPL, CENPM, CENPN, CENPO, CENPP, CENPQ, CENPS, CENPS-CORT, CENPT, CENPU, CENPV,
CENPW, CENPX, CEP104, CEP112, CEP120, CEP126, CEP128, CEP131, CEP135, CEP15, CEP152, CEP162, CEP164, CEP170, CEP170B, CEP19, CEP192, CEP20, CEP250, CEP290, CEP295, CEP350, CEP41, CEP43, CEP44,
CEP55, CEP57, CEP57L1, CEP63, CEP68, CEP70, CEP72, CEP76, CEP78, CEP83, CEP85, CEP85L, CEP89, CEP95, CEP97, CEPT1, CERCAM, CERK, CERKL, CERS2, CERS4, CERS5, CERS6, CERT1, CES2,
CES3, CES4A, CETN2, CETN3, CETP, CFAP100, CFAP107, CFAP119, CFAP126, CFAP141, CFAP144, CFAP157, CFAP161, CFAP184, CFAP20, CFAP206, CFAP20DC, CFAP210, CFAP221, CFAP251, CFAP263, CFAP276, CFAP298, CFAP298-TCP10L, CFAP299,
CFAP300, CFAP36, CFAP410, CFAP418, CFAP43, CFAP45, CFAP46, CFAP52, CFAP53, CFAP54, CFAP57, CFAP58, CFAP61, CFAP65, CFAP68, CFAP69, CFAP70, CFAP73, CFAP74, CFAP77, CFAP90, CFAP91, CFAP92, CFAP95, CFAP96,
CFAP97, CFAP97D1, CFAP97D2, CFAP99, CFB, CFD, CFDP1, CFH, CFHR3, CFHR4, CFI, CFL1, CFL2, CFLAR, CFTR, CGA, CGAS, CGB2, CGB3, CGB7, CGGBP1, CGN, CGNL1, CGREF1, CGRRF1,
CH25H, CHAC1, CHAC2, CHADL, CHAF1A, CHAF1B, CHAMP1, CHAT, CHCHD1, CHCHD10, CHCHD2, CHCHD3, CHCHD4, CHCHD5, CHCHD6, CHCHD7, CHCT1, CHD1, CHD1L, CHD2, CHD3, CHD4, CHD6, CHD7, CHD8,
CHD9, CHDH, CHEK1, CHEK2, CHERP, CHFR, CHGA, CHGB, CHI3L1, CHI3L2, CHIA, CHIC1, CHIC2, CHID1, CHIT1, CHKA, CHKB, CHKB-CPT1B, CHL1, CHLSN, CHM, CHML, CHMP1A, CHMP1B, CHMP2A,
CHMP2B, CHMP3, CHMP4A, CHMP4B, CHMP4C, CHMP5, CHMP6, CHMP7, CHN1, CHN2, CHODL, CHORDC1, CHP1, CHPF, CHPF2, CHPT1, CHRAC1, CHRD, CHRDL1, CHRDL2, CHRM1, CHRM2, CHRM3, CHRM5, CHRNA1,
CHRNA2, CHRNA4, CHRNA5, CHRNA7, CHRNA9, CHRNB1, CHRNB2, CHRNB4, CHRND, CHRNE, CHST1, CHST10, CHST11, CHST12, CHST13, CHST14, CHST15, CHST3, CHST4, CHST6, CHST7, CHST8, CHSY1, CHSY3, CHTF18,
CHTF8, CHTOP, CHUK, CHURC1, CHURC1-FNTB, CIAO1, CIAO2A, CIAO2B, CIAO3, CIAPIN1, CIART, CIB1, CIB2, CIB4, CIBAR1, CIBAR2, CIC, CIDEB, CIDEC, CIITA, CILK1, CILP, CILP2, CIMAP1B, CIMAP1C,
CIMAP1D, CIMAP3, CIMIP2B, CIMIP2C, CIMIP5, CIMIP6, CINP, CIP2A, CIPC, CIRBP, CIROP, CIROZ, CIRSR, CISD1, CISD2, CISD3, CISH, CIT, CITED1, CITED2, CITED4, CIZ1, CKAP2, CKAP2L, CKAP4,
CKAP5, CKB, CKLF, CKLF-CMTM1, CKMT2, CKS1B, CKS2, CLASP1, CLASP2, CLASRP, CLBA1, CLCA2, CLCA4, CLCC1, CLCF1, CLCN1, CLCN2, CLCN3, CLCN4, CLCN5, CLCN6, CLCN7, CLCNKA, CLCNKB, CLDN1,
CLDN10, CLDN11, CLDN12, CLDN14, CLDN16, CLDN2, CLDN22, CLDN23, CLDN24, CLDN3, CLDN4, CLDN6, CLDN7, CLDN8, CLDN9, CLDND1, CLDND2, CLEC11A, CLEC12A, CLEC14A, CLEC16A, CLEC17A, CLEC19A, CLEC1A, CLEC1B,
CLEC20A, CLEC2B, CLEC2D, CLEC2L, CLEC3A, CLEC3B, CLEC4A, CLEC4C, CLEC4D, CLEC4E, CLEC4G, CLEC4M, CLEC7A, CLEC9A, CLECL1, CLGN, CLHC1, CLIC1, CLIC2, CLIC3, CLIC4, CLINT1, CLIP1, CLIP2, CLIP3,
CLIP4, CLK1, CLK2, CLK3, CLK4, CLLU1, CLLU1-AS1, CLMB, CLMN, CLMP, CLN3, CLN5, CLN6, CLN8, CLNK, CLNS1A, CLOCK, CLP1, CLPB, CLPP, CLPSL1, CLPSL2, CLPTM1, CLPTM1L, CLPX,
CLSPN, CLSTN1, CLSTN2, CLSTN3, CLTA, CLTB, CLTC, CLTCL1, CLU, CLUH, CLUL1, CLVS1, CLVS2, CLXN, CLYBL, CMAS, CMBL, CMC1, CMC2, CMC4, CMIP, CMKLR1, CMKLR2, CMPK1, CMSS1,
CMTM2, CMTM3, CMTM4, CMTM6, CMTM7, CMTM8, CMTR1, CMTR2, CMYA5, CNBD1, CNBD2, CNBP, CNDP1, CNDP2, CNEP1R1, CNGA1, CNGA3, CNGA4, CNGB1, CNIH1, CNIH2, CNIH3, CNIH4, CNKSR1, CNKSR3,
CNN1, CNN2, CNN3, CNNM1, CNNM2, CNNM3, CNNM4, CNOT1, CNOT10, CNOT11, CNOT12, CNOT2, CNOT3, CNOT4, CNOT6, CNOT6L, CNOT7, CNOT8, CNOT9, CNP, CNPPD1, CNPY1, CNPY2, CNPY3, CNPY4,
CNR1, CNR2, CNRIP1, CNST, CNTD1, CNTFR, CNTLN, CNTN1, CNTN2, CNTN4, CNTN5, CNTNAP1, CNTNAP2, CNTNAP3, CNTNAP4, CNTNAP5, CNTRL, CNTROB, COA1, COA3, COA4, COA5, COA6, COA7, COA8,
COASY, COBL, COBLL1, COCH, COG1, COG2, COG3, COG4, COG5, COG6, COG7, COG8, COIL, COL11A1, COL11A2, COL12A1, COL13A1, COL14A1, COL15A1, COL16A1, COL17A1, COL18A1, COL19A1, COL1A1, COL1A2,
COL20A1, COL22A1, COL23A1, COL24A1, COL26A1, COL27A1, COL28A1, COL2A1, COL3A1, COL4A1, COL4A2, COL4A3, COL4A4, COL4A5, COL4A6, COL5A1, COL5A2, COL5A3, COL6A1, COL6A2, COL6A3, COL6A5, COL7A1, COL8A1, COL8A2,
COL9A1, COL9A2, COL9A3, COLEC10, COLEC11, COLEC12, COLGALT1, COLGALT2, COMMD1, COMMD10, COMMD2, COMMD3, COMMD3-BMI1, COMMD4, COMMD5, COMMD6, COMMD7, COMMD8, COMMD9, COMT, COMTD1, COP1, COPA, COPB1, COPB2,
COPE, COPG1, COPG2, COPRS, COPS2, COPS3, COPS4, COPS5, COPS6, COPS7A, COPS7B, COPS8, COPS9, COPZ1, COPZ2, COQ10A, COQ10B, COQ2, COQ3, COQ4, COQ5, COQ6, COQ7, COQ8A, COQ8B,
COQ9, CORIN, CORO1A, CORO1B, CORO1C, CORO2A, CORO2B, CORO6, CORO7, CORO7-PAM16, COTL1, COX10, COX11, COX14, COX15, COX16, COX17, COX18, COX19, COX20, COX4I1, COX4I2, COX5A, COX5B, COX6A1,
COX6B1, COX6B2, COX6C, COX7A1, COX7A2, COX7A2L, COX7B, COX7C, COX8A, COXFA4, COXFA4L2, COXFA4L3, CP, CPA3, CPA4, CPA5, CPA6, CPAMD8, CPAP, CPB1, CPB2, CPD, CPE, CPEB1, CPEB2,
CPEB3, CPEB4, CPED1, CPLANE1, CPLANE2, CPLX2, CPLX3, CPM, CPNE1, CPNE2, CPNE3, CPNE4, CPNE5, CPNE6, CPNE7, CPNE8, CPNE9, CPO, CPOX, CPPED1, CPQ, CPS1, CPSF1, CPSF2, CPSF3,
CPSF4, CPSF6, CPSF7, CPT1A, CPT1B, CPT1C, CPT2, CPTP, CPVL, CPXM1, CPXM2, CPZ, CR1L, CRABP2, CRACD, CRACDL, CRACR2A, CRACR2B, CRADD, CRAMP1, CRAT, CRB1, CRB2, CRB3, CRBN,
CRCP, CRCT1, CREB1, CREB3, CREB3L1, CREB3L2, CREB3L3, CREB3L4, CREB5, CREBBP, CREBL2, CREBRF, CREBZF, CREG1, CREG2, CRELD1, CRELD2, CREM, CRHBP, CRHR1, CRIM1, CRIP1, CRIP2, CRIP3, CRIPAK,
CRIPT, CRIPTO, CRISP3, CRISPLD1, CRISPLD2, CRK, CRKL, CRLF1, CRLF2, CRLF3, CRLS1, CRMP1, CRNKL1, CROCC, CROCC2, CROT, CRP, CRPPA, CRTAM, CRTAP, CRTC1, CRTC2, CRTC3, CRY1, CRY2,
CRYAB, CRYBA2, CRYBA4, CRYBB1, CRYBB2, CRYBG1, CRYBG2, CRYBG3, CRYGC, CRYGN, CRYGS, CRYL1, CRYM, CRYZ, CRYZL1, CS, CSAD, CSAG1, CSDE1, CSE1L, CSF1, CSF1R, CSF2, CSF2RA, CSF2RB,
CSF3, CSGALNACT1, CSGALNACT2, CSK, CSKMT, CSMD1, CSMD2, CSMD3, CSNK1A1, CSNK1A1L, CSNK1D, CSNK1E, CSNK1G1, CSNK1G2, CSNK1G3, CSNK2A1, CSNK2A2, CSNK2B, CSPG4, CSPG5, CSPP1, CSRNP1, CSRNP2, CSRNP3, CSRP1,
CSRP2, CST2, CST3, CST5, CST6, CST7, CST8, CST9, CST9L, CSTA, CSTB, CSTF1, CSTF2, CSTF2T, CSTF3, CSTPP1, CT55, CT62, CTBP1, CTBP2, CTBS, CTC1, CTCF, CTCFL, CTDNEP1,
CTDP1, CTDSP1, CTDSP2, CTDSPL, CTDSPL2, CTF1, CTH, CTHRC1, CTIF, CTLA4, CTNNA1, CTNNA3, CTNNAL1, CTNNB1, CTNNBIP1, CTNNBL1, CTNND1, CTNND2, CTNS, CTPS1, CTPS2, CTR9, CTRB1, CTRB2, CTSA
